microRNA set: zinc ion import across plasma membrane (GO:0071578)
Species: Mus musculus
Database: miEAA, GO Annotations indirect mature

microRNAs (19):
mmu-miR-466i-5p, mmu-miR-466k, mmu-miR-7b-5p, mmu-miR-466l-5p, mmu-miR-466m-3p, mmu-miR-500-3p, mmu-miR-1187, mmu-miR-501-3p, mmu-miR-30e-5p, mmu-miR-466o-3p, mmu-miR-297a-5p, mmu-miR-466a-5p, mmu-miR-466q, mmu-miR-466d-5p, mmu-miR-301b-3p, mmu-miR-466n-3p, mmu-miR-466e-5p, mmu-miR-466p-5p, mmu-miR-190a-5p
